# HLA-A specific activating MHC class I receptor activity

Organism: Bos taurus
Source: Gene Ontology annotations
Aspect: molecular function
Evidence codes: ISS sequence or structural similarity

Combining with a MHC class I molecule of the HLA-A subclass to mediate signaling that activates a lymphocyte.

Genes annotated directly (1):
- CTSH (cathepsin H): enables, ISS

Identifier: GO:0030108
Parent terms: is a activating MHC class I receptor activity
